Organism: Mus musculus
Source: miEAA, miRBase Seed family mature

microRNAs (3):
mmu-miR-106a-3p, mmu-miR-17-3p, mmu-miR-20b-3p

microRNA set: CUGCAGU
